positive regulation of calcineurin-NFAT signaling cascade
Xenopus tropicalis, Gene Ontology annotations

Any process that activates or increases the frequency, rate or extent of signaling via the calcineurin-NFAT signaling cascade.

Identifier: GO:0070886
Synonyms: positive regulation of calcineurin-NFAT signalling cascade; up regulation of calcineurin-NFAT signaling cascade; up-regulation of calcineurin-NFAT signaling cascade; upregulation of calcineurin-NFAT signaling cascade
Parent terms: is a regulation of calcineurin-NFAT signaling cascade; is a positive regulation of calcineurin-mediated signaling
Regulates: positively regulates calcineurin-NFAT signaling cascade
Aspect: biological process
Evidence codes: IBA biological aspect of ancestor

Genes annotated directly (1):
- c7h10orf71 (chromosome 7 C10orf71 homolog): involved in, IBA
